familial nephrotic syndrome
Caenorhabditis elegans, Alliance of Genome Resources disease annotations

A nephrotic syndrome that has material basis in genetic mutations.

Identifier: DOID:2590
Synonyms: CNF; congenital nephrosis; congenital nephrotic syndrome; genetic nephrotic syndrome; hereditary nephrotic syndrome; hereditary nephrotic syndromes
Parent terms: is a monogenic disease; is a nephrotic syndrome
Child terms with annotated genes: nephrotic syndrome type 26 (1); nephrotic syndrome type 24 (1); nephrotic syndrome type 20 (1); RENI syndrome (3); nephrotic syndrome type 15 (1); nephrotic syndrome type 16 (1); nephrotic syndrome type 2 (7); nephrotic syndrome type 13 (1); nephrotic syndrome type 3 (1); nephrotic syndrome type 11 (1); nephrotic syndrome type 10 (1); nephrotic syndrome type 12 (1); nephrotic syndrome type 7 (1); nephrotic syndrome type 8 (1); nephrotic syndrome type 1 (1); nephrotic syndrome type 9 (1); nephrotic syndrome type 17 (1); nephrotic syndrome type 18 (1); nephrotic syndrome type 19 (1); nephrotic syndrome type 23 (1); nephrotic syndrome type 21 (1); nephrotic syndrome type 22 (1); Congenital Nephrotic Syndrome with or without Ocular Abnormalities (1)
Evidence codes: IEA electronic annotation

Associated genes (1):
- pcaf-1 (histone acetyltransferase): implicated via orthology, IEA based on Gcn5 (Dme)

Further genes annotated to more specific terms (30):
- clc-5 (Clc-like protein 5)
- coq-8 (Atypical kinase coq-8, mitochondrial)
- daam-1 (FH2 domain-containing protein)
- dgk-2 (DAGKc domain-containing protein;Diacylglycerol kinase)
- dyc-1 (Dystrophin-like protein 1)
- epi-1 (Laminin-like protein epi-1)
- gsnl-1 (Gelsolin-like protein 1)
- lam-1 (Laminin subunit beta-1)
- magi-1 (Guanylate kinase;Membrane-associated guanylate kinase, WW and PDZ domain-containing protein 2;PDZ domain-containing protein)
- nex-2 (Annexin)
- npp-13 (Nuclear pore protein)
- npp-15 (Nuclear pore complex protein 15)
- npp-2 (Nuclear pore complex protein Nup85)
- npp-3 (Nuclear Pore complex Protein)
- npp-5 (Nuclear pore complex protein 5)
- npp-6 (NUP160 middle TPR domain-containing protein)
- paf-1 (1-alkyl-2-acetylglycerophosphocholine esterase)
- paf-2 (Platelet-activating factor acetylhydrolase homolog 2)
- plc-1 (1-phosphatidylinositol 4,5-bisphosphate phosphodiesterase epsilon-1;Phosphoinositide phospholipase C)
- rhi-1 (putative rho GDP-dissociation inhibitor)
- spl-1 (Sphingosine-1-phosphate lyase)
- spl-2 (sphinganine-1-phosphate aldolase)
- spl-3 (sphinganine-1-phosphate aldolase)
- sto-1 (Band 7 domain-containing protein;Stomatin-1)
- sto-2 (Stomatin-2)
- syg-1 (Ig-like domain-containing protein;Synaptogenesis protein syg-1)
- syg-2 (Nephrin;Synaptogenesis protein syg-2)
- tbc-9 (Rab-GAP TBC domain-containing protein)
- trp-1 (Transient receptor ion channel domain-containing protein;Transient-receptor-potential-like protein)
- vab-19 (ANK_REP_REGION domain-containing protein)
